Organism: Homo sapiens
Source: MSigDB 2026.2.Hs, GO biological process

Members (51):
ABCC8 ADM ADORA2A AKAP12 AMOT ANGPT1 APOE AZU1 BCR BDKRB2 BMP6 C2CD4A C2CD4B CDH5 CEACAM1 CLDN5 CTNNBIP1 DDAH1 EHF FERMT2 FGFBP3 GPR4 HRH1 MIR23A NPPB
NPR1 OCLN PDE2A PDE3A PLEC PLVAP PRKAA1 PRKG1 PTPRJ RAMP2 SH3GL2 SLIT2 SPRY1 SRC TACR1 TACR2 TEK TGFB1 TJP1 TJP2 TJP3 TRPV4 UCN VEGFA YES1
ZG16B

Gene list: GOBP_REGULATION_OF_VASCULAR_PERMEABILITY
regulation of vascular permeability
Exact source: GO:0043114
